D-cysteine desulfhydrase activity
Arabidopsis thaliana, Gene Ontology annotations

Catalysis of the reaction: D-cysteine + H2O = hydrogen sulfide + pyruvate + NH4+ + H+.

Identifier: GO:0019148
Parent terms: is a carbon-sulfur lyase activity
Aspect: molecular function
Evidence codes: IBA biological aspect of ancestor; IDA direct assay; IEA electronic annotation; TAS traceable author statement

Genes annotated directly (2):
- AT3G26115 (Pyridoxal-5'-phosphate-dependent enzyme family protein): enables, TAS PMID:17853358; IEA; IBA
- D-CDES (D-cysteine desulfhydrase): enables, IDA PMID:15720402; IDA PMID:22816429; IEA; IBA
